Organism: Mus musculus
Source: miEAA, MNDR mature

microRNAs (1):
- mmu-miR-410-3p

microRNA set: gestational diabetes
